hpo-34
Caenorhabditis elegans, WormEnrichr library PPI Hubs BioGRID 2018

Set type: interaction partners of the named gene

Genes (11):
- abu-11 (Activated in Blocked Unfolded protein response)
- abu-14 (Activated in Blocked Unfolded protein response)
- abu-15 (Activated in Blocked Unfolded protein response)
- alp-1 (LIM zinc-binding domain-containing protein;PDZ and LIM domain protein Zasp)
- crim-1 (Cysteine-rich motor neuron 1 protein;Cysteine-rich motor neuron 1 protein-like)
- fbxc-20 (F-box C protein)
- lec-1 (32 kDa beta-galactoside-binding lectin;Galectin)
- lec-3 (32 kDa beta-galactoside-binding lectin lec-3;Galectin;gaLECtin)
- pmk-1 (Mitogen-activated protein kinase pmk-1)
- T04C9.1 (Rho GTPase-activating protein 26;SH3 domain-containing protein)
- unc-101 (AP-1 complex subunit mu-1-I;MHD domain-containing protein)
